Disease: Osteosarcoma
Species: Homo sapiens
Database: DisGeNET, curated associations
UMLS: C0029463
Class: Neoplastic Process

Associated genes (47):
- TP53 (tumor protein p53): score 1.00; CTD, GENOMICS_ENGLAND, ORPHANET, UNIPROT; 4 papers
- CHEK2 (checkpoint kinase 2): score 0.74; CTD, GENOMICS_ENGLAND, ORPHANET, UNIPROT; 1 papers
- RB1 (RB transcriptional corepressor 1): score 0.70; CTD, ORPHANET; 2 papers
- RECQL4 (RecQ like helicase 4): score 0.50; GENOMICS_ENGLAND; 2 papers
- GRM4 (glutamate metabotropic receptor 4): score 0.45; CTD; 1 papers
- SQSTM1 (sequestosome 1): score 0.45; GENOMICS_ENGLAND; 2 papers
- WRN (WRN RecQ like helicase): score 0.41; CGI; 0 papers
- AKT1 (AKT serine/threonine kinase 1): score 0.40; CGI; 0 papers
- RUNX2 (RUNX family transcription factor 2): score 0.40; CTD; 2 papers
- EGFR (epidermal growth factor receptor): score 0.40; CTD; 1 papers
- EZH2 (enhancer of zeste 2 polycomb repressive complex 2 subunit): score 0.40; CTD; 1 papers
- MET (MET proto-oncogene, receptor tyrosine kinase): score 0.40; CTD; 1 papers
- MMP2 (matrix metallopeptidase 2): score 0.40; CTD; 1 papers
- MYC (MYC proto-oncogene, bHLH transcription factor): score 0.40; CTD; 1 papers
- VEGFA (vascular endothelial growth factor A): score 0.40; CTD; 1 papers
- GSTP1 (glutathione S-transferase pi 1): score 0.39; CTD; 1 papers
- SIRT1 (sirtuin 1): score 0.39; CTD; 1 papers
- BMI1 (BMI1 proto-oncogene, polycomb ring finger): score 0.38; CTD; 1 papers
- DHFR (dihydrofolate reductase): score 0.38; CTD; 1 papers
- PHLDA2 (pleckstrin homology like domain family A member 2): score 0.38; CTD; 1 papers
- KCNH1 (potassium voltage-gated channel subfamily H member 1): score 0.36; CTD; 1 papers
- TNFRSF11A (TNF receptor superfamily member 11a): score 0.36; GENOMICS_ENGLAND; 2 papers
- JUN (Jun proto-oncogene, AP-1 transcription factor subunit): score 0.35; CTD; 1 papers
- MIR130B (microRNA 130b): score 0.35; CTD; 1 papers
- MIR93 (microRNA 93): score 0.35; CTD; 1 papers
- LOX (lysyl oxidase): score 0.34; CTD; 1 papers
- RFC1 (replication factor C subunit 1): score 0.34; CTD; 1 papers
- MIR328 (microRNA 328): score 0.34; CTD; 1 papers
- WT1 (WT1 transcription factor): score 0.33; CTD; 1 papers
- NR1I2 (nuclear receptor subfamily 1 group I member 2): score 0.33; CTD; 1 papers
- MIR106B (microRNA 106b): score 0.33; CTD; 1 papers
- CYP3A4 (cytochrome P450 family 3 subfamily A member 4): score 0.32; CTD; 1 papers
- ESRRA (estrogen related receptor alpha): score 0.32; CTD; 1 papers
- EXT1 (exostosin glycosyltransferase 1): score 0.32; CGI; 0 papers
- CCNB3 (cyclin B3): score 0.32; CTD; 1 papers
- EIF2S1 (eukaryotic translation initiation factor 2 subunit alpha): score 0.31; CTD; 1 papers
- EXT2 (exostosin glycosyltransferase 2): score 0.31; CGI; 0 papers
- FOLR1 (folate receptor alpha): score 0.31; CTD; 1 papers
- PRDX2 (peroxiredoxin 2): score 0.31; CTD; 1 papers
- ZW10 (zw10 kinetochore protein): score 0.31; CTD; 1 papers
- TOPORS (TOP1 binding arginine/serine rich protein, E3 ubiquitin ligase): score 0.31; CTD; 1 papers
- BRD4 (bromodomain containing 4): score 0.31; CTD; 1 papers
- BCOR (BCL6 corepressor): score 0.31; CTD; 1 papers
- MIR302B (microRNA 302b): score 0.31; CTD; 1 papers
- MST1R (macrophage stimulating 1 receptor): score 0.30; CTD; 1 papers
- RGS1 (regulator of G protein signaling 1): score 0.30; CTD; 1 papers
- TAF15 (TATA-box binding protein associated factor 15): score 0.30; CTD; 1 papers
